Organism: Homo sapiens
Source: Enrichr library Rummagene signatures
Set type: gene sets mined from supplementary tables of open-access papers
Resource: https://rummagene.com/

Labelled up (244):
XCL2 LMBR1L APEX2 GGT2P SDHAF2 RNF126 RNASE3 RNF144A POC5 NSMCE3 S100G CRMP1 MRGPRE IGSF11 WFDC8 MOB4 NDUFS8 TAPBPL CD68 F10 DAPK2 MUC13 ANXA5 SLC16A5 IL22
HIGD2B LIMD1 MSMO1 TAS2R19 COL10A1 INO80C MYH13 TAS2R45 NME5 SLC38A8 NRARP CYB5R5 IL17RE NIBAN2 TANGO2 SNED1 PHYHD1 CRYBG2 CYP11A1 PLK2 PLP2 SLC24A3 TAOK2 SH3YL1 SPOCK3
CACNA1A AXIN2 TAS2R20 KLF8 TRIM9 XCL1 GZMA LGALS3 SEC16A TAS2R30 GGTLC3 CEP170B TBC1D2 ZNF423 TNFSF14 GAS1 ANKS3 TAS2R50 SRBD1 FGFR3 SOAT2 ARPC2 TMEM70 TAS2R33 MUC20
ITPK1 PRDX1 ARMC7 CD38 ZBTB42 GLRX CILK1 BTC PEX3 B3GALT1 KLHL31 KIF3A HAVCR2 MYH7 MUCL3 KCNN4 CNTN3 KIFAP3 GGTLC1 STX2 ICAM1 IL21R TAS2R31 ACKR3 PCNX3
PHYHIP LMO2 HIC1 TNFRSF8 SIT1 TNFRSF9 FMO1 CYP51A1 ID4 KLF10 NDRG1 L1CAM S1PR5 CNKSR1 SORBS3 ILK LRRC75A HDX NCKAP1L CERS6 UBE2R2 SAMD3 SNAI3 ADRB3 RAB34
ZNF670 CRISP2 HENMT1 IL1RN P2RY1 APLN ZNF250 CD27 MDM4 HEXA ACSF3 STOX1 USP1 CISH RNASE2 STMN2 DNAH2 CHRNE TYW1 HDHD5 TBP CD99L2 ADAMTS4 GATA6 IFIT3
IL2RA EYA2 ARHGAP29 TRIB1 TPPP3 KLRB1 FAM120A SEMA7A GSDMD CMKLR1 SLC52A3 UBE2S NR1D2 PCCB TAS2R43 FASLG TAS2R36 DDIT4 TSPAN6 GPR35 PERP P2RY13 S100A6 HDC PARM1
MRPL51 LINGO4 SLC15A2 HYCC1 ABHD12B PLXNC1 ABCB9 PLA2G12B MBOAT1 BACE1 GAS7 PLCD1 TAS2R46 RGS22 GDPD2 IMMP2L TUBB4A KHDRBS2 CD226 MYT1 PLXDC1 RGS1 CTTNBP2 HPCA DHRS7C
ENTPD4 VPS13C AMZ1 DYDC1 MEIOB CD72 GGTLC2 ZNF512 KCNH6 MAP2K6 LRRN2 GUCY1A2 RFTN1 FGR TNFRSF13C CDKN1B RUFY1 ABCF1 KASH5 IL7 ANXA1 ADRA1B ITGAD SCYL3 NMNAT2
HIGD2A KAZN CD160 NIPSNAP2 ESYT3 OAS3 BMP6 AIM2 ALKBH5 INKA2 ADGRG1 ELL2 FUT1 KLF12 KISS1R RASGEF1A GGT3P GGT1 TYW1B

Gene set: PMC9301135-DataSheet1.xlsx-up Genes After TF pertrubation-Unnamed 4
Study: PMC9301135
